Organism: Rattus norvegicus
Source: Rat Genome Database disease ontology annotations
Evidence codes: ISO sequence orthology; ISS sequence or structural similarity

Genes annotated directly (7):
- Cd163 (CD163 molecule): ISO PMID:15613100
- Elp1 (elongator acetyltransferase complex subunit 1): ISS from MouseDO
- Havcr2 (hepatitis A virus cellular receptor 2): ISO from CTD PMID:30374066
- Ido1 (indoleamine 2,3-dioxygenase 1): ISO PMID:26914138
- Il18 (interleukin 18): ISO PMID:20472718
- Prf1 (perforin 1): ISO PMID:20049711; ISO from ClinVar PMID:25741868
- Rab27a (RAB27A, member RAS oncogene family): ISS from MouseDO

Further genes annotated to more specific terms (10):
Cdc42 Il1rl1 Il33 Mlph Myo5a Ranbp2 Rc3h1 Stx11 Stxbp2 Unc13d

Disease: hemophagocytic lymphohistiocytosis
A lymphatic system disease that is characterized by an expansion of the monocyte-macrophage population and intense hemophagocytosis. It can occur de novo, but more often occurs in the setting of another disorder, usually an infection or a malignancy. A clinical picture of fever, hepatosplenomegaly, lymphadenopathy and peripheral pancytopenia. The morphologic hallmark of this syndrome is the phagocytosis of hematopoietic elements by morphologically normal macrophages.
Identifier: DOID:0050120
Synonyms: haemophagocytic syndrome; hemophagocytic lymphohistiocytoses; hemophagocytic syndrome; hemophagocytic syndromes; HPLH; HPS
Parent terms: is a non-Langerhans-cell histiocytosis
Child terms with annotated genes: Griscelli syndrome (3); Familial Hemophagocytic Lymphohistiocytoses (9)
